# cfa-miR-429

Organism: Canis lupus familiaris
Source: miRDB v6.0
Method: targets predicted by MirTarget, scored from 50 to 100; a score above 80 is most likely real

Predicted targets, score 80 to 90 (93):
A1CF, AP3S1, ARHGAP20, ARID4B, ATAD5, ATL2, B4GAT1, BCAP29, C34H3orf70, CCSER2, CDYL, CEP19, CHN2, CHRDL1, CKAP4, CLASP1, CNTN3, DIXDC1, DNAJB5, DNAJB9, EDEM3, EFNA1, ERRFI1, FBXW7, FOXN2,
GEM, GIT2, GOSR2, GPATCH8, GPR158, GSKIP, GTF2E1, H2BC10, HDHD2, HERC2, HIPK1, HOOK1, HS3ST1, IGF2R, KHDRBS1, LOC484969, LOC490996, LRAT, MAP4K5, MARCHF8, MATR3, MBD5, MIEF1, MMGT1, MSL2,
MSN, MTFR1, NBR1, NFIA, NOVA1, NRBP1, NTRK2, NUDT4, OSTM1, PARVB, PCLAF, PHTF2, PIK3CA, PPM1E, PPM1F, PPP2R5C, PRKG1, PRTG, PTPN13, RBSN, SECISBP2L, SEMA6D, SESN3, SGCE, SLC14A1,
SLC6A1, SLIT2, SYNCRIP, SYNM, SYT10, TENT4B, TLN1, TMEFF2, TSC22D1, TSLIG2, TTC33, UBE2W, UPK1B, USP25, WDCP, WWC3, ZNF711, ZSWIM4

Predicted targets, score 90 to 100 (68):
- RCHY1 (ring finger and CHY zinc finger domain containing 1)
- CFL2 (cofilin 2)
- HIPK3 (homeodomain interacting protein kinase 3)
- LHFPL6 (LHFPL tetraspan subfamily member 6)
- ZFAND6 (zinc finger AN1-type containing 6)
- XKR8 (XK related 8)
- RNF169 (ring finger protein 169)
- MOSPD2 (motile sperm domain containing 2)
- RAB11FIP2 (RAB11 family interacting protein 2)
- AP1S2 (adaptor related protein complex 1 subunit sigma 2)
- RASSF8 (Ras association domain family member 8)
- SLITRK1 (SLIT and NTRK like family member 1)
- IFIT5 (interferon induced protein with tetratricopeptide repeats 5)
- GLYAT (glycine-N-acyltransferase)
- IMMP2L (inner mitochondrial membrane peptidase subunit 2)
- SYDE1 (synapse defective Rho GTPase homolog 1)
- PPFIA1 (PTPRF interacting protein alpha 1)
- RDH10 (retinol dehydrogenase 10)
- CHRM2 (cholinergic receptor muscarinic 2)
- SESN1 (sestrin 1)
- PTPN21 (protein tyrosine phosphatase non-receptor type 21)
- SPIC (Spi-C transcription factor)
- UBA6 (ubiquitin like modifier activating enzyme 6)
- EVI5 (ecotropic viral integration site 5)
- BAP1 (BRCA1 associated deubiquitinase 1)
- TBC1D12 (TBC1 domain family member 12)
- UBE2A (ubiquitin conjugating enzyme E2 A)
- WASF3 (WASP family member 3)
- SPAG9 (sperm associated antigen 9)
- ELOC (elongin C)
- RPS6KB1 (ribosomal protein S6 kinase B1)
- ELMOD2 (ELMO domain containing 2)
- SEC23A (SEC23 homolog A, COPII coat complex component)
- MMD (monocyte to macrophage differentiation associated)
- MEGF10 (multiple EGF like domains 10)
- PDIK1L (PDLIM1 interacting kinase 1 like)
- DENND5A (DENN domain containing 5A)
- TMTC4 (transmembrane O-mannosyltransferase targeting cadherins 4)
- FOXF1 (forkhead box F1)
- CDH20 (cadherin 20)
- TMEM245 (transmembrane protein 245)
- TSC22D2 (TSC22 domain family member 2)
- B4GALT6 (beta-1,4-galactosyltransferase 6)
- DPY19L1 (dpy-19 like C-mannosyltransferase 1)
- MAP3K1 (mitogen-activated protein kinase kinase kinase 1)
- SYNJ1 (synaptojanin 1)
- WIPF1 (WAS/WASL interacting protein family member 1)
- CRKL (CRK like proto-oncogene, adaptor protein)
- TMEM41B (transmembrane protein 41B)
- TRMT9B (tRNA methyltransferase 9B (putative))
- ADAMTS6 (ADAM metallopeptidase with thrombospondin type 1 motif 6)
- NR5A2 (nuclear receptor subfamily 5 group A member 2)
- PCMTD1 (protein-L-isoaspartate (D-aspartate) O-methyltransferase domain containing 1)
- NCK1 (NCK adaptor protein 1)
- FHL1 (four and a half LIM domains 1)
- RAP2C (RAP2C, member of RAS oncogene family)
- WNK1 (WNK lysine deficient protein kinase 1)
- ELL2 (elongation factor for RNA polymerase II 2)
- MGAT2 (alpha-1,6-mannosyl-glycoprotein 2-beta-N-acetylglucosaminyltransferase)
- FLI1 (Fli-1 proto-oncogene, ETS transcription factor)
- CLIC4 (chloride intracellular channel 4)
- GPM6A (glycoprotein M6A)
- ZBTB35 (zinc finger and BTB domain containing 35)
- LRP1B (LDL receptor related protein 1B)
- RTF1 (RTF1 homolog, Paf1/RNA polymerase II complex component)
- ZEB1 (zinc finger E-box binding homeobox 1)
- FBXO33 (F-box protein 33)
- HMBOX1 (homeobox containing 1)

Transcript models since retired from RefSeq, score 80 or more (317):
XM_005623774, XM_005626405, XM_005637947, XM_005640596, XM_005623821, XM_014110987, XM_014117692, XM_014113731, XM_014109791, XM_005626407, XM_005637356, XM_014117824, XM_014113735, XM_005619190, XM_014107411, XM_014112932, XM_014120488, XM_014111942, XM_014114028, XM_005630630, XM_014112283, XM_005631271, XM_005628842, XM_005618190, XM_005641552,
XM_014110986, XM_014108878, XM_014106268, XM_014110997, XM_005626746, XM_005621978, XM_005637951, XM_014108377, XM_538266, XM_005630995, XM_547512, XM_005624395, XM_014113734, XM_005630631, XM_005629857, XM_014109436, XM_543942, XM_005629339, XM_014115137, XM_014112934, XM_014109437, XM_005630993, XM_005637883, XM_014113733, XM_014107944,
XM_014119231, XM_005628591, XM_005624394, XM_014114031, XM_005619566, XM_005637942, XM_005637953, XM_014107948, XM_005640597, XM_005622378, XM_014118837, XM_535893, XM_005640027, XM_014108332, XM_531984, XM_014110983, XM_014117660, XM_014115440, XM_014112785, XM_014116148, XM_005627992, XM_014110998, XM_544755, XM_005634019, XM_014120233,
XM_014120800, XM_005624344, XM_540396, XM_005636316, XM_537472, XM_014107538, XM_844832, XM_014108555, XM_014108721, XM_005633656, XM_014108662, XM_005617401, XM_014114029, XM_014111489, XM_014117468, XM_005630632, XM_014107537, XM_014111880, XM_014115598, XM_005624991, XM_846157, XM_014108333, XM_014116663, XM_005635784, XM_005629913,
XM_014112481, XM_014117292, XM_014116517, XM_014115138, XM_014112609, XM_005621925, XM_005638468, XM_005628257, XM_014108375, XM_014108373, XM_014115886, XM_005619807, XM_014107947, XM_014108881, XM_005635783, XM_014108378, XM_005638783, XM_014111883, XM_014109682, XM_014115139, XM_014108342, XM_014119612, XM_005637569, XM_003639290, XM_014111878,
XM_014121400, XM_005618202, XM_014112933, XM_014121671, XM_014109680, XM_014114862, XM_005626346, XM_005637948, XM_014109435, XM_014111002, XM_014109790, XM_005641817, XM_014109683, XM_005617402, XM_014109467, XM_014117469, XM_005637949, XM_543825, XM_014114860, XM_005626015, XM_535151, XM_538336, XM_005630179, XM_005637108, XM_542686,
XM_014108339, XM_014121441, XM_005626747, XM_014113209, XM_003432101, XM_014111877, XM_005622277, XM_014110985, XM_014111879, XM_014111884, XM_014114131, XM_014108335, XM_005636319, XM_543574, XM_014113430, XM_005624343, XM_534592, XM_005621922, XM_005630629, XM_014108330, XM_014117847, XM_005641542, XM_014116575, XM_014109681, XM_014119075,
XM_852470, XM_014113007, XM_535501, XM_014116367, XM_005626478, XM_014119073, XM_005631964, XM_005624392, XM_005618654, XM_005638382, XM_005637186, XM_014121440, XM_005617441, XM_014108327, XM_014113736, XM_003433475, XM_856052, XM_005620176, XM_014107946, XM_014117826, XM_005637950, XM_843875, XM_005621919, XM_005626406, XM_014108345,
XM_014108511, XM_014117846, XM_533391, XM_541303, XM_005619191, XM_005630996, XM_005630992, XM_005623479, XM_014111000, XM_014111592, XM_014110996, XM_005628729, XM_014112276, XM_014114988, XM_005638780, XM_014108325, XM_005637952, XM_005617055, XM_844506, XM_014116368, XM_005626403, XM_014108337, XM_005624393, XM_005629914, XM_014108329,
XM_005626404, XM_014120490, XM_005626014, XM_014107539, XM_014109438, XM_014115140, XM_547592, XM_005619467, XM_014108879, XM_005635660, XM_005641551, XM_014106525, XM_014108374, XM_014108724, XM_014119062, XM_014116664, XM_014114859, XM_005636318, XM_532888, XM_014108550, XM_014109679, XM_014116518, XM_014109789, XM_014110981, XM_014107540,
XM_014107945, XM_005628839, XM_014110989, XM_014108978, XM_846278, XM_014108340, XM_005621122, XM_532635, XM_005628593, XM_014116661, XM_014108331, XM_005618203, XM_014113732, XM_844638, XM_005623820, XM_014110653, XM_005637941, XM_014108334, XM_014122788, XM_014121516, XM_014121984, XM_014110999, XM_544664, XM_005628841, XM_005636171,
XM_858808, XM_014115441, XM_014110988, XM_014108722, XM_005622853, XM_005632250, XM_014110982, XM_005622836, XM_014116660, XM_014111882, XM_014108328, XM_005622070, XM_005626745, XM_533013, XM_005638782, XM_014107464, XM_545569, XM_014121985, XM_014114030, XM_005622377, XM_539311, XM_014121668, XM_014110654, XM_014110124, XM_005637944,
XM_014108326, XM_852262, XM_005630949, XM_856020, XM_014109555, XM_005639522, XM_014110984, XM_014109536, XM_014110995, XM_005628594, XM_005625572, XM_014116658, XM_005638785, XM_005634469, XM_014111001, XM_014108880, XM_005619778
